Organism: Dictyostelium discoideum
Source: Gene Ontology annotations
Aspect: cellular component
Evidence codes: IBA biological aspect of ancestor

Genes annotated directly: part of, IBA (5):
DDB_G0274483, DDB_G0278761, rrpA, rrpB, rrpC

GO term: nuclear RNA-directed RNA polymerase complex
A complex required for RNAi mediated heterochromatin assembly. In S. pombe this contains RNA-directed RNA polymerase, a putative helicase and a protein containing a pap25 associated domain.
Identifier: GO:0031380
Synonyms: RDRC
Parent terms: is a RNA-directed RNA polymerase complex; is a nuclear protein-containing complex
